# pyrimidine-containing compound salvage

Organism: Gallus gallus
Source: Gene Ontology annotations
Aspect: biological process
Evidence codes: IEA electronic annotation

Any process that generates a pyrimidine-containing compound, a nucleobase, nucleoside, nucleotide or nucleic acid that contains a pyrimidine base, from derivatives of them without de novo synthesis.

Genes annotated directly (2):
- LOC776992 (uridine-cytidine kinase-like 1-like): involved in, IEA
- UCKL1 (uridine-cytidine kinase 1 like 1): involved in, IEA

Further genes annotated to more specific terms (6):
- CDA (cytidine deaminase)
- NME6 (NME/NM23 nucleoside diphosphate kinase 6)
- TK1 (thymidine kinase 1)
- UCK1 (uridine-cytidine kinase 1)
- UCK2 (uridine-cytidine kinase 2)
- UPP1 (uridine phosphorylase 1)

Identifier: GO:0008655
Parent terms: is a metabolic compound salvage; is a pyrimidine-containing compound biosynthetic process
Child terms with annotated genes: pyrimidine nucleotide salvage (6)
